# membrane lipid biosynthetic process (GO:0046467)

Organism: Caenorhabditis elegans
Source: WormEnrichr library GO Biological Process GeneRIF
Set type: genes linked to the term through PubMed papers that mention both

Genes (9):
- cccp-1 (CARD domain-containing protein)
- grl-21 (Ground-like domain-containing protein)
- lpr-1 (Lipocalin domain-containing protein;Lipocln_cytosolic_FA-bd_dom domain-containing protein)
- lpr-3 (Lipocalin domain-containing protein)
- manf-1 (Mesencephalic astrocyte-derived neurotrophic factor homolog)
- nhr-25 (Nuclear hormone receptor family member nhr-25)
- paqr-2 (Adiponectin receptor protein)
- ptr-24 (SSD domain-containing protein)
- unc-13 (Phorbol ester/diacylglycerol-binding protein unc-13;Protein kinase C)
